Quinone reductase 2 (NQO2)
Therapeutic Target Database, successful target

Gene: NQO2
Synonyms: Quinone oxidoreductase 2; Qui reductase 2; QR2; NRH:quinone oxidoreductase 2; NRH:qui oxidoreductase 2; NQO2; NAD(P)H qui oxidoreductase 2
Class: Diphenol donor oxidoreductase
EC number: EC 1.10.5.1
Function: The enzyme apparently serves as a quinone reductase in connection with conjugation reactions of hydroquinones involved in detoxification pathways as well as in biosynthetic processes such as the vitamin K-dependent gamma-carboxylation of glutamate residues in prothrombin synthesis.

Drugs by highest clinical status
Approved: Melatonin (inhibitor)
Phase 2: NSC-645809 (inhibitor); Prolarix (inhibitor)
Discontinued in Phase 2: CB1954 (inhibitor)
Investigative: NSC-640559 (inhibitor); NSC-238146 (inhibitor); NSC-665126 (inhibitor); NSC-381864 (inhibitor); NSC-645833 (inhibitor); NSC-204996 (inhibitor); NSC-660841 (inhibitor); NSC-300853 (inhibitor); NSC-645836 (inhibitor); NSC-677939 (inhibitor); NSC-640353 (inhibitor); NSC-637991 (inhibitor); NSC-669977 (inhibitor); NSC-645812 (inhibitor); NSC-660838 (inhibitor); NSC-645834 (inhibitor); 1,4-Dimethylquinolin-2(1H)-one (inhibitor); NSC-115890 (inhibitor); NSC-645835 (inhibitor); NSC-645831 (inhibitor); NSC-693571 (inhibitor); 6,7,8-Trimethoxy-4-methylquinolin-2(1H)-one (inhibitor); NSC-77833 (inhibitor); NSC-640583 (inhibitor); 5,6,8-Trimethoxy-4-methylquinolin-2(1H)-one (inhibitor); NSC-78021 (inhibitor); 6,7,8-Trimethoxy-1,4-dimethylquinolin-2(1H)-one (inhibitor); 6,8-Dimethoxy-4-methylquinolin-2(1H)-one (inhibitor); NSC-660839 (inhibitor); NSC-660840 (inhibitor); NSC-640566 (inhibitor); 6,8-Dimethoxy-1,4-dimethylquinolin-2(1H)-one (inhibitor); NSC-306843 (inhibitor); NSC-637994 (inhibitor); 5,8-dimethoxy-1,4-dimethylquinolin-2(1H)-one (inhibitor); NSC-640556 (inhibitor); NSC-676468 (inhibitor); NSC-86715 (inhibitor); NSC-649091 (inhibitor); NSC-78017 (inhibitor); 8-Methoxy-1,4-dimethylquinolin-2(1H)-one (inhibitor); NSC-640558 (inhibitor); 6-Methyl-[1,3]dioxolo[4,5-h]quinolin-8(9H)-one (inhibitor); NSC-637992 (inhibitor); NSC-356820 (inhibitor); NSC-637993 (inhibitor); 5,8-Dimethoxy-4-methylquinolin-2(1H)-one (inhibitor); NSC-99495 (inhibitor); 5,6,8-Trimethoxy-1,4-dimethylquinolin-2(1H)-one (inhibitor); NSC-645811 (inhibitor); NSC-640584 (inhibitor); NSC-180969 (inhibitor); NSC-720622 (inhibitor); NSC-356819 (inhibitor); 7,8-Dimethoxy-1,4-dimethylquinolin-2(1H)-one (inhibitor); NSC-359466 (inhibitor); 3,4,5-Trimethoxy-4'-amino-trans-stilbene (inhibitor); NSC-645808 (inhibitor); decynium 22 (inhibitor); NSC-106080 (inhibitor)
Investigative: NSC-99528 (inhibitor); 10-Propargyl-5,8-Dideazafolic Acid (inhibitor); 3,5-Dimethoxy-4'-amino-trans-stilbene (inhibitor); 2-iodo-melatonin (inhibitor); Flavin-Adenine Dinucleotide (inhibitor)
